# STK24

Organism: Homo sapiens
Source: Harmonizome dataset PhosphoSitePlus Substrates of Kinases
Set type: kinase
Association: substrate-kinase associations from low-throughput or high-throughput phosphoproteomics data
Measurement: association by data aggregation

serine/threonine kinase 24. This gene encodes a serine/threonine protein kinase that functions upstream of mitogen-activated protein kinase (MAPK) signaling. The encoded protein is cleaved into two chains by caspases; the N-terminal fragment (MST3/N) translocates to the nucleus and promotes programmed cells death. There is a pseudogene for this gene on chromosome X. Alternative splicing results in multiple transcript variants. [provided by RefSeq, Nov 2013] (NCBI Entrez Gene Database, 8428)

Genes (4):
- PPP1R14C (protein phosphatase 1 regulatory inhibitor subunit 14C)
- STK38L (serine/threonine kinase 38 like)
- RHOA (ras homolog family member A)
- STK24 (serine/threonine kinase 24)

Link: http://www.ncbi.nlm.nih.gov/gene/8428
